Gene set: astrocytes
Species: Homo sapiens
Database: Harmonizome dataset Phosphosite Textmining Biological Term Annotations
Set type: biological term
Association: protein-biological term associations by occurrence of biological term in abstracts of publications describing phosphosite on protein
Measurement: association by text-mining

Genes (60):
MAPK3, RELA, SMAD5, GSK3B, SMAD9, PARP1, TH, STAT1, SLC1A2, MTOR, STAT3, RCHY1, CRYAB, SNAP23, VIM, CAMK2A, CREB1, MAPK8, FOS, DYRK1A, AQP4, PRKAA1, RPS6KB1, KHDRBS1, PRKCZ,
MAPK11, IL6ST, CRYAA, GJA1, MDM2, WWOX, AQP1, AKT1, PDCD6IP, SNCA, DBI, GFAP, DLG1, PTK2, EGFR, MAPK1, CDK6, SORBS3, JUN, RPS6, NEFL, ELK1, GMFB, PDGFRA, MAPK14,
SMAD1, PPP2CA, TRAF2, MAPT, RB1, KCNJ12, ATF1, PEA15, OPRK1, TP53
